ATPase activator activity
Mus musculus, Gene Ontology annotations

Binds to and increases the activity of an ATP hydrolysis activity.

Identifier: GO:0001671
Synonyms: ATPase stimulator activity
Parent terms: is a molecular function activator activity
Aspect: molecular function
Evidence codes: IBA biological aspect of ancestor; IEA electronic annotation; IMP mutant phenotype; ISO sequence orthology; ISS sequence or structural similarity

Genes annotated directly (18):
- Gtf2h4 (general transcription factor II H, polypeptide 4): enables, IEA
- Dnajc10 (DnaJ heat shock protein family (Hsp40) member C10): enables, IMP PMID:12446677
- Atp1b3 (ATPase, Na+/K+ transporting, beta 3 polypeptide): enables, IBA; IEA; ISO
- Dnajb6 (DnaJ heat shock protein family (Hsp40) member B6): enables, IEA; ISO
- Ahsa1 (AHA1, activator of heat shock protein ATPase 1): enables, IEA; ISO; ISS; IBA
- Dnajb4 (DnaJ heat shock protein family (Hsp40) member B4): enables, ISS; IEA; ISO
- Atp1b2 (ATPase, Na+/K+ transporting, beta 2 polypeptide): enables, IBA; IEA; ISO
- Dnajc24 (DnaJ heat shock protein family (Hsp40) member C24): enables, ISS; IBA; IEA; ISO
- Dnaja1 (DnaJ heat shock protein family (Hsp40) member A1): enables, ISS; IBA; ISO; IEA
- Dnajb2 (DnaJ heat shock protein family (Hsp40) member B2): enables, ISS; IBA; IEA; ISO
- Ahsa2 (AHA1, activator of heat shock protein ATPase 2): enables, IEA; IBA
- Nkrf (NF-kappaB repressing factor): enables, ISS; IBA; ISO
- Tor1aip2 (torsin A interacting protein 2): enables, IEA; ISS; ISO
- Hscb (HscB iron-sulfur cluster co-chaperone): enables, IEA
- Atp1b1 (ATPase, Na+/K+ transporting, beta 1 polypeptide): enables, IMP (occurs in heart; part of relaxation of cardiac muscle; occurs in heart; part of regulation of cardiac muscle contraction by calcium ion signaling) PMID:19683723; IBA; IEA; ISO
- Dnaja2 (DnaJ heat shock protein family (Hsp40) member A2): enables, ISS; IBA; IEA; ISO
- Tor1aip1 (torsin A interacting protein 1): enables, IEA; ISS; ISO
- Dnajb1 (DnaJ heat shock protein family (Hsp40) member B1): enables, ISO; ISS; IEA

Genes annotated directly: enables, ISO (4):
Grpel1, Rab4a, Rab6a, Rab3a

Genes annotated directly: enables, IBA (4):
- Dnaja4 (DnaJ heat shock protein family (Hsp40) member A4)
- Dnajc19 (DnaJ heat shock protein family (Hsp40) member C19)
- Dnajc15 (DnaJ heat shock protein family (Hsp40) member C15)
- Atp4b (ATPase, H+/K+ exchanging, beta polypeptide)
